microRNA set: C1D
Species: Homo sapiens
Database: miEAA, miRTarBase mature

microRNAs (58):
hsa-miR-125a-5p hsa-miR-125b-5p hsa-miR-149-3p hsa-miR-1915-3p hsa-miR-192-5p hsa-miR-212-5p hsa-miR-214-5p hsa-miR-215-5p hsa-miR-2355-5p hsa-miR-26b-5p hsa-miR-297 hsa-miR-30a-5p hsa-miR-3149 hsa-miR-3189-3p hsa-miR-345-3p hsa-miR-3714 hsa-miR-4258 hsa-miR-4271 hsa-miR-4287 hsa-miR-4290 hsa-miR-4319 hsa-miR-4421 hsa-miR-4469 hsa-miR-4493 hsa-miR-450a-5p
hsa-miR-4685-3p hsa-miR-4706 hsa-miR-4725-3p hsa-miR-4728-5p hsa-miR-4732-3p hsa-miR-4749-5p hsa-miR-485-5p hsa-miR-501-5p hsa-miR-567 hsa-miR-5699-3p hsa-miR-605-3p hsa-miR-6126 hsa-miR-625-5p hsa-miR-643 hsa-miR-6500-3p hsa-miR-6514-3p hsa-miR-670-5p hsa-miR-6747-3p hsa-miR-675-3p hsa-miR-6752-3p hsa-miR-6764-5p hsa-miR-6780b-5p hsa-miR-6785-5p hsa-miR-6795-5p hsa-miR-6811-3p
hsa-miR-6825-5p hsa-miR-6867-3p hsa-miR-6883-5p hsa-miR-6884-5p hsa-miR-6887-5p hsa-miR-7108-3p hsa-miR-7113-3p hsa-miR-744-5p
